# chromosome segregation

Organism: Candida albicans SC5314
Source: Gene Ontology annotations
Aspect: biological process
Evidence codes: IBA biological aspect of ancestor; IEA electronic annotation; IGI genetic interaction; ISS sequence or structural similarity

The process in which genetic material, in the form of chromosomes, is organized into specific structures and then physically separated and apportioned to two or more sets. In eukaryotes, chromosome segregation begins with the condensation of chromosomes, includes chromosome separation, and ends when chromosomes have completed movement to the spindle poles.

Genes annotated directly (4):
- CAALFM_CR05840WA (uncharacterized protein): acts upstream of or within, IEA | involved in, IBA
- CBF1 (Cbf1p): acts upstream of or within, IGI with SGD:S000003821 PMID:11481675
- KRP1: acts upstream of or within, IEA
- MIF2 (Mif2p): acts upstream of or within, ISS PMID:15272074

Genes annotated directly: involved in, IBA (9):
CAALFM_C201730WA, CAALFM_C501260WA, CAALFM_CR01070WA, GLC7, KIN3, MPS1, NNF1, SAL6, TOP1

Further genes annotated to more specific terms (63):
- CAALFM_C107360WA (uncharacterized protein)
- SGO1 (Sgo1p)
- MAD2 (spindle checkpoint protein)
- YCS4 (condensin subunit)
- SMC4 (condensin subunit)
- MZT1
- CDC23 (anaphase promoting complex subunit)
- NSL1
- ASK1 (Ask1p)
- CDC5 (polo kinase)
- NUF2 (kinetochore-associated Ndc80 complex subunit)
- HHT1 (Hht1p)
- CAALFM_CR02770CA (E1 ubiquitin-activating protein)
- CAALFM_CR06920WA (uncharacterized protein)
- DAM1 (Dam1p)
- CAALFM_C405340WA (anaphase promoting complex subunit)
- EIP1
- ASE1 (Ase1p)
- CAALFM_C112660WA (coiled-coil domain-containing protein)
- ESP1 (separase)
- HHT21 (Hht21p)
- CAALFM_C101180CA (uncharacterized protein)
- IPL1 (aurora kinase)
- CMD1 (calmodulin)
- PDS5 (Pds5p)
- PPH21 (phosphoprotein phosphatase 2A catalytic subunit)
- MTW1 (MIND complex subunit)
- SPC34 (Spc34p)
- TUB4 (gamma-tubulin)
- BRN1 (condensin subunit)
- HIR1 (Hir1p)
- HHT2 (histone)
- CAALFM_C602640CA (uncharacterized protein)
- CAALFM_C604120CA (uncharacterized protein)
- KIP1 (Kip1p)
- CAC2 (Cac2p)
- CDC27 (anaphase promoting complex subunit)
- YCG1 (condensin subunit)
- SPO11 (Spo11p)
- DAD2 (Dad2p)
- CAALFM_C402820WA (MutS family protein)
- KAR3 (Kar3p)
- TOP2 (DNA topoisomerase 2)
- CSE4 (centromeric DNA-binding histone H3-like protein)
- CAALFM_C111250WA (microtubule-binding protein)
- CDC14 (phosphoprotein phosphatase)
- KIP3 (tubulin-dependent ATPase)
- BUB1 (protein kinase)
- VIP1
- CAALFM_C406150CA (uncharacterized protein)
- CSM1
- CDC28 (cyclin-dependent serine/threonine-protein kinase)
- CAALFM_C407220CA (cohesin-loading factor complex subunit)
- TPD3 (protein phosphatase 2A structural subunit)
- HSK3 (Hsk3p)
- CAALFM_C205900WA (SUMO ligase)
- HRR25 (serine/threonine protein kinase)
- CAALFM_CR02680WA (kinetochore-associated Ndc80 complex subunit)
- STU2
- SPC97
- HTA1 (Hta1p)
- CLB2 (B-type cyclin)
- SPC98 (Spc98p)

Identifier: GO:0007059
Synonyms: chromosome division
Parent terms: is a cell cycle process
Child terms with annotated genes: spindle assembly (14); chromosome separation (3); nuclear chromosome segregation (63)
